Set: PMC7281309-mmc19.xlsx-Sheet1-Supplementary Table 17 DGIdb Query Results From Candidate FOXA1 Targets Supplementary Table 16 FOXA1
Species: Homo sapiens
Database: Enrichr library Rummagene transcription factors
Study: PMC7281309
Set type: gene sets mined from supplementary tables of open-access papers
Resource: https://rummagene.com/

Genes (10):
GJA5, MB, FGFR3, PADI2, LOXL2, SULT2B1, ADAMTS1, IGFBP3, RBMS3, THBS1
